tissue morphogenesis
Homo sapiens, Gene Ontology annotations

The process in which the anatomical structures of a tissue are generated and organized.

Identifier: GO:0048729
Parent terms: is a anatomical structure morphogenesis; part of tissue development
Child terms with annotated genes: morphogenesis of an epithelium (277); optic vesicle morphogenesis (2); ectodermal digestive tract development (1); floor plate morphogenesis (1); mesoderm morphogenesis (35); muscle tissue morphogenesis (57); cartilage morphogenesis (2); Peyer's patch morphogenesis (2); ganglion morphogenesis (2); renal capsule morphogenesis (1); mesenchyme morphogenesis (41); fibrous ring of heart morphogenesis (1)
Aspect: biological process
Further genes annotated only to more specific terms: 360
Evidence codes: IEA electronic annotation

Genes annotated directly (3):
- DCHS1 (dachsous cadherin-related 1): involved in, IEA
- DCHS2 (dachsous cadherin-related 2): involved in, IEA
- TCAP (titin-cap): involved in, IEA
